NONHSAG037197
Homo sapiens, miEAA, NPInter mature

microRNAs (2):
- hsa-miR-6884-5p
- hsa-miR-485-3p
